Organism: Escherichia coli K-12
Source: Gene Ontology annotations
Aspect: molecular function
Evidence codes: IEA electronic annotation

Genes annotated directly (1):
- epmA (EF-P-lysine lysyltransferase): enables, IEA

Further genes annotated to more specific terms (8):
- asnA (asparagine synthetase A)
- asnB (asparagine synthetase B)
- glnA (glutamine synthetase)
- gss (fused glutathionylspermidine amidase/glutathionylspermidine synthetase)
- lplA (lipoate--protein ligase A)
- nadE (NH3-dependent NAD(+) synthetase)
- purT (phosphoribosylglycinamide formyltransferase 2)
- puuA (glutamate-putrescine ligase)

GO term: acid-ammonia (or amide) ligase activity
Catalysis of the ligation of an acid to ammonia (NH4+) or an amide via a carbon-nitrogen bond, with the concomitant hydrolysis of the diphosphate bond in ATP or a similar triphosphate.
Identifier: GO:0016880
Synonyms: amide synthase activity
Parent terms: is a ligase activity, forming carbon-nitrogen bonds
Child terms with annotated genes: NAD+ synthase activity (1); glutathionylspermidine synthase activity (1); ammonia ligase activity (4); lipoate-protein ligase activity (1); glutamate-putrescine ligase activity (1); phosphoribosylglycinamide formyltransferase 2 activity (1)
